Relations of Homo sapiens SNAP29 in MSigDB transcription factor motif sets, through Pathway Commons

SNAP29 has its expression controlled by NRF1.